Organism: Homo sapiens
Source: DisGeNET, all sources
Class: Disease or Syndrome

Score below 0.1, mostly text-mined (13):
ACE, AGTR1, AMH, CD44, CDKN2A, F2, PTK2B, MGMT, REN, PAN2, KRT20, RDH14, NLRP4

Disease: Urologic Diseases
UMLS: C0042075
